G1/S DNA Damage Checkpoints
Homo sapiens, Harmonizome dataset Reactome Pathways 2014

Link: http://www.reactome.org/PathwayBrowser/#/R-HSA-69615
Set type: pathway

Genes (60):
ATM, CCNE1, CCNE2, CDC25A, CDK2, CDKN1A, CDKN1B, CHEK1, CHEK2, COP1, MDM2, PSMA1, PSMA2, PSMA3, PSMA4, PSMA5, PSMA6, PSMA7, PSMA8, PSMB1, PSMB10, PSMB11, PSMB2, PSMB3, PSMB4,
PSMB5, PSMB6, PSMB7, PSMB8, PSMB9, PSMC1, PSMC2, PSMC3, PSMC4, PSMC5, PSMC6, PSMD1, PSMD10, PSMD11, PSMD12, PSMD13, PSMD14, PSMD2, PSMD3, PSMD4, PSMD5, PSMD6, PSMD7, PSMD8, PSMD9,
PSME1, PSME2, PSME3, PSME4, PSMF1, RPS27A, TP53, UBA52, UBB, UBC
